Organism: Homo sapiens
Source: Rat Genome Database disease ontology annotations
Evidence codes: EXP inferred from experiment; IAGP association of genotype and phenotype; IMP mutant phenotype; ISO sequence orthology

Genes annotated directly (6):
- CUL4B (cullin 4B): IAGP from ClinVar PMID:25741868
- IRX5 (iroquois homeobox 5): EXP from CTD PMID:22581230
- SLC29A3 (solute carrier family 29 member 3): IAGP from ClinVar PMID:18940313
- TF (transferrin): EXP from CTD PMID:11110675
- TFRC (transferrin receptor): ISO PMID:18552213
- TNF (tumor necrosis factor): IMP PMID:18205195

Further genes annotated to more specific terms (39):
- ECHS1 (enoyl-CoA hydratase, short chain 1)
- MPO (myeloperoxidase)
- PON1 (paraoxonase 1)
- ALAS2 (5'-aminolevulinate synthase 2)
- HAMP (hepcidin antimicrobial peptide)
- HFE (homeostatic iron regulator)
- CRYBA1 (crystallin beta A1)
- HP (haptoglobin)
- TMPRSS6 (transmembrane serine protease 6)
- KRAS (KRas proto-oncogene, GTPase)
- ATP7A (ATPase copper transporting alpha)
- ITGA2 (integrin subunit alpha 2)
- IREB2 (iron responsive element binding protein 2)
- UNC93B1 (unc-93B1 regulator of TLR signaling)
- RNU6ATAC (RNA, U6atac small nuclear)
- MB (myoglobin)
- F7 (coagulation factor VII)
- C1QA (complement C1q A chain)
- HCFC1 (host cell factor C1)
- GNB2 (G protein subunit beta 2)
- GLDC (glycine decarboxylase)
- CST3 (cystatin C)
- CDK13 (cyclin dependent kinase 13)
- FN1 (fibronectin 1)
- SOX5 (SRY-box transcription factor 5)
- PTEN (phosphatase and tensin homolog)
- KAT5 (lysine acetyltransferase 5)
- CRP (C-reactive protein)
- SOD1 (superoxide dismutase 1)
- LRP2 (LDL receptor related protein 2)
- SLC4A1 (solute carrier family 4 member 1 (Diego blood group))
- IL6 (interleukin 6)
- SLC11A2 (solute carrier family 11 member 2)
- STEAP3 (STEAP3 metalloreductase)
- PLA2G6 (phospholipase A2 group VI)
- GPX1 (glutathione peroxidase 1)
- APP (amyloid beta precursor protein)
- GSR (glutathione-disulfide reductase)
- COL17A1 (collagen type XVII alpha 1 chain)

Disease: hypochromic microcytic anemia
A microcytic anemia characterized by paler than normal blood cells.
Identifier: DOID:0050642
Parent terms: is a microcytic anemia; is a hypochromic anemia
Child terms with annotated genes: sideroblastic anemia 1 (1); iron deficiency anemia (40); Hypochromic Microcytic Anemia with Iron Overload (2)
